# HP_APLASIA_HYPOPLASIA_OF_THE_MACULA

Organism: Homo sapiens
Source: MSigDB 2026.2.Hs, Human Phenotype Ontology

Aplasia/Hypoplasia of the macula

Members (27):
ABCA4 ATOH7 CNGB3 COL18A1 DPYD EBP ELOVL4 EMILIN1 EPG5 FOXC1 FZD4 HMX1 HPS6 LAMB2 LYST MAF MPDZ MSL2 MYO5A NDP PAX6 PROM1 PRPH2 SLC24A5 SLC45A2
TRIM44 WT1

Exact source: HP:0008059
